Tragopan satyra: curated Gene Ontology annotations
Source: UniProt-GOA
Evidence codes: ISS sequence or structural similarity

mitochondrial inner membrane (cellular component, GO:0005743)
- MT-CYB (Cytochrome b): located in, ISS
